Organism: Homo sapiens
Source: Harmonizome dataset HMDB Metabolites of Enzymes
Set type: metabolite
Association: protein-metabolite associations by manual literature curation
Measurement: association by literature curation

Genes (80):
ACAP1, ASAP1, ATP10A, ATP10B, ATP10D, ATP11A, ATP11B, ATP11C, ATP8A1, ATP8A2, ATP8B1, ATP8B2, ATP8B3, ATP8B4, ATP9A, CAVIN2, INPP5D, INPPL1, PIGA, PIGB, PIGC, PIGF, PIGG, PIGH, PIGL,
PIGM, PIGN, PIGO, PIGQ, PIGS, PIGT, PIGU, PIGV, PIGW, PIGX, PIGY, PIGZ, PIK3C3, PIK3CA, PIK3CB, PIK3CD, PIK3CG, PIP4P1, PIP4P2, PISD, PITPNA, PITPNB, PITPNC1, PITPNM1, PITPNM2,
PITPNM3, PLA1A, PLCB1, PLCB2, PLCB3, PLCB4, PLCD1, PLCD3, PLCD4, PLCE1, PLCG1, PLCG2, PLCH1, PLCH2, PLCXD1, PLCXD2, PLCXD3, PLCZ1, PLEKHA8, PLSCR1, PLSCR2, PLSCR3, PLSCR4, PLSCR5, PLTP,
PREX1, PTDSS1, PTDSS2, PTEN, TPTE2

Gene set: PIP(20:1(11Z)/16:0)
Link: http://www.hmdb.ca/metabolites/HMDB09998
